Maff (Maf bZIP transcription factor F)
Mus musculus, TFLink, small- and large-scale evidence

Targets (874):
3110070M22Rik, 4930564D02Rik, 4933427D14Rik, 6030452D12Rik, AA474408, Aasdhppt, Abcc3, Abcf3, Abhd12, Abhd2, Abl1, Acaa1a, Acd, Aco2, Acot9, Acss2, Acy1, Adam33, Adam8, Add3, Adgre1, Adnp2, Aff1, Aftph, Agfg1,
Ago3, Aif1l, Akap10, Akirin2, Akr1a1, Akt1, Akt1s1, Akt2, Aldh18a1, Aldh5a1, Aldh6a1, Aldh9a1, Aldoa, Alg2, Alkbh1, Alkbh5, Amhr2, Anapc5, Anapc7, Ang, Ang2, Ang6, Angel2, Ank1, Ank2,
Ankle1, Ankrd13d, Ankrd44, Anp32a, Anxa1, Anxa4, Aox1, Ap1m1, Ap2b1, Ap2m1, Arap1, Arf5, Arhgap22, Arhgap23, Arhgap24, Arhgdib, Arhgef10l, Arhgef19, Arhgef4, Arhgef40, Arl2bp, Arl8a, Armc5, Arpc3, Arpin,
Asap1, Asl, Ass1, Atf1, Atf5, Atf6, Atf7ip, Atg7, Atg9a, Atosb, Atp1b1, Atp8a1, Atp8b2, Atraid, B430305J03Rik, Bad, Baz2a, Bcl10, Bcl11a, Bcl2l11, Bicdl1, Bin1, Birc6, Blcap, Blmh,
Blnk, Blvra, Bms1, Bnip3l, Bola1, Btbd19, Btf3l4, C1qa, C1qb, C1qc, C1ra, C5ar2, Ca13, Capn3, Capn8, Capzb, Casp1, Cbl, Cbr3, Ccdc122, Ccdc40, Ccdc80, Ccdc93, Ccdc9b, Ccl12,
Ccl24, Ccnt1, Ccr5, Ccrl2, Ccser2, Cct3, Cd164, Cd1d1, Cd209b, Cd274, Cd300ld3, Cd47, Cd68, Cdc42ep3, Cdc42se1, Cdca5, Cdh5, Cdk14, Cdk19, Cdk20, Cdk8, Cep120, Cep63, Cep76, Cep95,
Cfap54, Chid1, Chka, Chtf8, Ciao1, Ckap2l, Clcn7, Clec12a, Clec4a2, Clip1, Clpx, Cltc, Cmtr1, Cnpy2, Col15a1, Cops3, Coq3, Coro2b, Coro7, Cox16, Cox18, Cox20, Cpeb3, Cpeb4, Crat,
Crcp, Creb3, Creg1, Creld1, Crem, Crybg2, Csdc2, Csf1, Csta2, Cstdc2, Ctdsp1, Ctnnd1, Ctrc, Ctsc, Ctsk, Ctsl, Cttn, Cutc, Cxcl10, D5Ertd579e, Dab1, Dazap2, Dclk1, Dcun1d4, Ddx17,
Ddx3x, Dennd4b, Derpc, Dgat2l6, Dhcr7, Dhps, Dipk1a, Dlg1, Dmgdh, Dmpk, Dnai1, Dnai3, Dnai4, Dnajc12, Dnajc13, Dnmt3l, Dnpep, Dop1b, Dpagt1, Dtnb, Dvl3, Dynlt4, Eapp, Eci2, Egr2,
Ehd1, Eif1ax, Eif2d, Eif3d, Eif4a2, Eif4e, Eif4ebp1, Elk3, Eloc, Eno4, Entpd7, Eps8, Etv1, Etv3, Etv5, Eva1b, Evi2b, Evi5l, Ewsr1, Faf1, Fam107b, Fam168a, Fam219a, Fbrsl1, Fbxo34,
Fbxo36, Fcf1, Fcgbp, Fcgr1, Fcrlb, Fdps, Fdxacb1, Fermt3, Fetub, Fgd4, Fgf9, Fgl2, Fkbp1a, Fli1, Fmn1, Fntb, Fos, Fpr1, Frmd4a, Frmd4b, Ftsj3, Furin, Fyb1, Gak, Galnt2,
Gatc, Gbp2b, Gbp5, Gca, Gclm, Gcnt2, Ghitm, Gins1, Gja1, Glg1, Glipr1, Gm10382, Gm10549, Gm10715, Gm10717, Gm10718, Gm10719, Gm10720, Gm10722, Gm10961, Gm11168, Gm20390, Gm20479, Gm21738, Gm26920,
Gm43738, Gm49342, Gm5150, Gna15, Gnai2, Gng2, Gpbp1l1, Gpr107, Gpr137, Grb2, Grn, Gsk3b, Gsr, Gsta3, Gstcd, Gstm1, Gstm4, Gtf2a1, Gtf2a2, Gtf2h2, Gtpbp1, H2bc14, H2bc18, H2bc9, H3c2,
Hacd4, Havcr2, Hcar2, Hcfc2, Hectd2, Heg1, Herpud2, Hfe, Hjurp, Hk3, Hnrnpa2b1, Homer1, Hsd11b1, Hsp90ab1, Hsp90b1, Hspa14, Hspa4, Htra1, Hyal3, Ica1, Idh2, Ifi204, Ifngr1, Ifrd1, Ift57,
Igf1, Igfn1, Ikbkg, Ikzf4, Il10, Il1f9, Il4, Il4i1, Il6, Ing5, Ino80, Inpp1, Ints2, Ints9, Ipcef1, Iqck, Irak2, Irf8, Itgal, Itgb5, Itgb8, Itih1, Itpr3, Jade1, Jak1,
Jarid2, Kat2b, Katnal1, Kcnab2, Kcnc3, Kdm6a, Klc1, Klhdc9, Kmt5a, Knop1, Krt222, Krtcap2, Ktn1, Lacc1, Lair1, Lap3, Layn, Lcp1, Ldah, Ldha, Lin52, Lipn, Lmo4, Lpin3, Lpxn,
Lrpap1, Lrrc20, Lrrc25, Lrrc31, Lrrc8d, Lrrfip2, Lrrk1, Lta4h, Ltb4r1, Luc7l, Ly96, Maco1, Mafg, Maml2, Map2k3, Map2k7, Mapk8ip2, Mapkap1, Marchf8, Mboat7, Mcm7, Mecr, Med13, Med18, Med19,
Med24, Meis1, Mepce, Mettl8, Mfsd11, Mgat1, Mgat4a, Mgat5, Mgst2, Mid1, Mideas, Midn, Mier1, Mindy1, Mitf, Mki67, Mkrn1, Mlkl, Mmp13, Mmp9, Mocs1, Mocs2, Mpz, Mrm3, Mrnip,
Mrpl13, Mrpl14, Mrpl24, Mrpl30, Mrpl32, Mrpl53, Mrtfa, Ms4a6b, Msrb2, Mterf3, Mtln, Mtpap, Mtus1, Mus81, Myd88, Myef2, Myl4, Mynn, Naa12, Nadsyn1, Napa, Ncapd2, Ncf2, Ndel1, Ndufb8,
Ndufs6, Nf2, Nfat5, Nfkb1, Nfkbiz, Nfya, Niban2, Nit1, Nlrp1b, Nme1, Nmnat3, Nol11, Nop2, Npc1, Nphp4, Nqo1, Nr1d1, Nrep, Nt5c3, Nufip2, Nuggc, Numbl, Nup210l, Nupr1, Nxpe5,
Oasl2, Oit3, Olr1, Orai1, Osbp, Osgin1, Otud1, Otulinl, Oxa1l, Oxsm, P2ry12, P2ry6, Pagr1a, Pagr1b, Palm3, Pard6a, Parp16, Patj, Pbk, Pcyox1l, Pde4d, Pde6a, Pdss1, Pea15a, Pecam1,
Peds1, Pepd, Pfdn2, Pfkl, Pgghg, Pgpep1, Pgrmc2, Phb1, Phf10, Phf12, Phf5a, Phkb, Phlda1, Pigs, Pik3r1, Pkd1, Pkdcc, Pkib, Pkn1, Pkn2, Pla2g6, Plaa, Plec, Plekha4, Plekhg2,
Plekhh3, Plgrkt, Plin2, Plscr3, Pmf1, Pnp, Poc1a, Poc1b, Poli, Pon3, Ppig, Ppp1r15a, Ppp3ca, Pprc1, Prdx1, Prkcb, Prss43, Prune1, Psma2, Psma7, Psmb3, Psmc1, Psmc6, Psmd1, Psmg2,
Ptafr, Ptdss1, Ptges3, Ptp4a1, Ptpn11, Ptpro, Ptrh2, Pxmp4, Rab40c, Rabggtb, Rad23a, Ranbp2, Ranbp9, Rangap1, Rara, Rasgrp3, Rbm28, Rbm39, Rbm47, Rbm5, Rcan1, Rcbtb2, Rcsd1, Recql, Relt,
Renbp, Rex1bd, Rffl, Rgs1, Rgs11, Rgs3, Rhbdd3, Rhobtb1, Rhog, Rida, Rmc1, Rmi2, Rnase4, Rnaseh2b, Rnasel, Rnf103, Rnf32, Rnpep, Rock2, Rpl11, Rpl22l1, Rpl8, Rps7, Rrp12, Rrp1b,
Rsad1, Rsad2, Rtel1, Rtn3, Rtp4, Rtraf, Rubcn, Rusc2, S100a4, Safb2, Samd11, Scel, Sco2, Scrt1, Scrt2, Sdhc, Sds, Sec24c, Sec61b, Secisbp2, Seh1l, Selenop, Sema3c, Septin9, Serinc3,
Serpinb12, Serpinb2, Setbp1, Sgk3, Sgms1, Sgo1, Sgsh, Sh2d7, Shc1, Shc2, Shfl, Sidt1, Sirpa, Sirt1, Skap1, Slc11a1, Slc15a3, Slc16a6, Slc17a5, Slc22a4, Slc25a12, Slc25a22, Slc25a45, Slc26a11, Slc27a4,
Slc2a6, Slc30a1, Slc37a2, Slc38a3, Slc38a7, Slc39a13, Slc39a14, Slc39a4, Slc44a1, Slc45a4, Slc66a3, Slc7a11, Slc7a7, Slc7a9, Slc9a8, Slfn2, Slmap, Slpi, Smad3, Smdt1, Smg5, Smim3, Smox, Snx10, Snx27,
Snx3, Spaca6, Spg21, Spp1, Spred2, Sptan1, Sqor, Sqstm1, Srgn, Srp14, Srpk2, Srrm1, Srsf11, Srsf2, Srxn1, Ss18l1, Ssmem1, St7, Stab2, Stam2, Stard3nl, Stau1, Stk11ip, Stk40, Stx4a,
Suds3, Sugp2, Surf1, Surf2, Svip, Taf7, Tas2r41, Tax1bp1, Tbc1d16, Tbc1d20, Tbc1d9b, Tbcel, Tbk1, Tbxas1, Tcf12, Tcirg1, Tef, Tent2, Tex2, Tfap4, Tfe3, Tfec, Tgif1, Thoc1, Thra,
Tifa, Tlcd2, Tlr4, Tm2d2, Tm9sf4, Tmbim6, Tmc1, Tmc3, Tmc6, Tmc8, Tmcc1, Tmcc2, Tmem106a, Tmem127, Tmem140, Tmem167, Tmem175, Tmem209, Tmem240, Tmem37, Tmem79, Tmem87b, Tmsb4x, Tmt1a, Tnfaip3,
Tnfrsf26, Tnpo1, Tnrc6a, Tnrc6b, Tns1, Tomm20, Tomm40l, Top1, Top6bl, Tpbg, Tpcn2, Tpt1, Traf3ip3, Treml2, Trf, Trim16, Trim46, Trip12, Trp53, Trp53bp1, Trpm8, Tsacc, Tsen34, Ttc14, Ttc19,
Ttc9c, Twf1, Twf2, Txlnb, Txn1, Txndc12, Txndc17, Txnl4a, Txnrd1, Ubash3b, Ubb, Ubc, Ube2j2, Ube2v1, Ubn2, Ubqln2, Ubxn7, Ufl1, Ugt1a5, Ugt1a6a, Uhrf1, Ulk4, Unc80, Usp10, Usp48,
Usp5, Usp54, Vangl1, Vmn1r33, Vmn1r38, Vmn1r39, Vmp1, Vwa5a, Wdfy3, Wdr48, Wdr62, Wdr83, Wdsub1, Wfdc17, Wrap53, Xpnpep2, Xrcc4, Zbed6, Zbtb20, Zbtb24, Zbtb37, Zbtb6, Zbtb7b, Zc3h11a, Zcwpw1,
Zeb2, Zfand5, Zfp1, Zfp141, Zfp143, Zfp267, Zfp324, Zfp407, Zfp512b, Zfp516, Zfp541, Zfp566, Zfp652, Zfp759, Zfp846, Zfp963, Zfpl1, Zhx2, Zkscan17, Znrf1, Znrf3, Zp1, Zswim4, Zwint
